Organism: Sus scrofa
Source: Gene Ontology annotations
Aspect: cellular component
Evidence codes: IBA biological aspect of ancestor; IEA electronic annotation; ISS sequence or structural similarity

Genes annotated directly (4):
- SNRPD2 (small nuclear ribonucleoprotein D2 polypeptide): part of, ISS
- SNRPE (small nuclear ribonucleoprotein polypeptide E): part of, IBA; IEA; ISS
- SNRPF (small nuclear ribonucleoprotein polypeptide F): part of, IEA
- Sus scrofa (pig) U4 spliceosomal RNA (ENSSSCG00000044578.1, ENSSSCG00030019557.1, ENSSSCG00045021534.1, ENSSSCG00055015279.1): part of, IEA

Genes annotated directly: part of, IBA; IEA (4):
SNRPD1, LOC100624586, PRPF31, SNRPG

Genes annotated directly: part of, IBA (4):
- SNRPN (small nuclear ribonucleoprotein polypeptide N)
- A0A287AZB7
- SNRPD3 (small nuclear ribonucleoprotein D3 polypeptide)
- A0A287BAW7

Complexes and other annotated entities (2):
- U4 spliceosomal RNA (ENSSSCG00070027821.1): part of, IEA
- U4 spliceosomal RNA (ENSSSCG00015038745.1): part of, IEA

GO term: U4 snRNP
A ribonucleoprotein complex that contains small nuclear RNA U4, a heptameric ring of Sm proteins, as well as several proteins that are unique to the U4 snRNP, most of which remain associated with the U4 snRNA both while the U4 snRNP is free or assembled into the U4/U6 snRNP or into a series of spliceosomal complexes.
Identifier: GO:0005687
Synonyms: snRNP U4
Parent terms: is a spliceosomal snRNP complex
